Organism: Homo sapiens
Source: ChEA3 tissue library, lung
Content: genes co-expressed with the factor in samples of this tissue

Co-expressed genes (300):
NEO1, TCAF1, RFX7, TEAD1, ZNF609, GPR161, SMO, PIP4K2B, SMARCA1, ZNF532, MTCL2, GLI2, MEGF8, LAMB1, ZNRF3, DOCK1, MACROH2A2, SUPT6H, TNKS, MPDZ, IGF1R, FAM171A1, FAT1, ARHGEF11, HERC2,
TUB, EVC, ARHGEF40, KIF1B, STOX2, AC240274.1, MAGED4B, GTF2I, PRAG1, KIAA1549, ARHGAP35, DIP2C, DLG5, NSD1, LRP6, IPO9, KIRREL1, ARNT2, FKBP9, SEPTIN8, NECTIN3, TOP2B, ADAMTS7, ARHGEF10, STK32B,
GPR20, ADCY6, EP400, IGF2BP1, SH3PXD2A, RBFOX2, ZMYM4, KCTD3, SETD5, DPY19L3, ANKRD52, TLN2, PLEKHG2, VCAN, MYO10, IRS1, EDA2R, MED13L, TRRAP, ABL1, TCF12, RP11-382A20.3, LRP4, DCLK2, GLI1,
PKD2, FADS2, SLC35B4, LIG3, PLPPR4, SALL2, JADE3, CHD3, USP22, KDM3B, EYA4, EPB41L2, ACACA, CAMSAP2, SMG6, BLTP2, NF1, CTTNBP2, ZNF703, SRC, ATP2A2, CCDC14, AGPAT3, PARVA, TSHZ3,
SMAD5, TNRC6A, ERC1, PBX1, CLIP2, PRPF8, CLTCL1, FAM168A, ZBTB39, ADGRA2, CACNA2D1, THSD4, ABCC1, TJP1, CEP170, FARP1, CIC, HACD3, TTC3, CBX1, SMARCD1, DCHS1, RAVER2, MEIS3, ROBO1,
CTPS2, HIPK2, PAFAH1B1, GOLGA3, KCTD15, GNAI1, EIF3A, LRP3, RUSC2, ZFHX4, AP2A2, ZNF507, MID1, NR2F2, PAPPA, CREB3L2, NREP, FGD1, ANKFY1, UBFD1, DPYSL4, HIP1, DNM1, GTF2IP4, GDF11,
AFF4, SNX18P7, BAZ1B, LHX4, ZBED3, CHD8, WDFY3, GLIS3, SEMA4G, DCDC2, CDC42BPA, ZFYVE9, SCN8A, PIGCP1, TSC1, TPR, RP5-862P8.2, TTYH3, MTCL1, CNP, ZMIZ1, ROCK2, FAM168B, MLEC, MED14,
COL4A5, GBF1, OCRL, COPG2, PRDM11, PCDHGA7, TMEM131, TP53BP1, ATRN, SLC23A2, ANKHD1-EIF4EBP3, CD99L2, SIPA1L3, CCNJ, FOXF2, FBXL7, APAF1, COL27A1, ZNF629, UTP14C, C5orf24, PKDCC, CCDC136, MEX3A, SMC1A,
MSL1, EHBP1, HECTD4, MAP4, MGAT5, TET1, RGP1, PRR12, PIK3C2A, CLASP1, DHX9, RAB11FIP3, TBC1D16, HOXB3, FAM171A2, CTD-2319I12.3, FBN2, RBM15B, COL5A1, ZMYM3, RAD50, ANTXR1, DCBLD1, AKT2, PGAP4,
ZKSCAN2, RIC1, ACLY, BMPR1A, EML1, EFS, PRRC2B, FBLIM1, NLN, EIF2AK4, KLHDC10, PHRF1, CNTN3, UBA1, ZNF711, LPGAT1, C5, POLR1A, NR2C2, TNS3, GJC1, IGFBP4, MTOR, AADAT, SPATA20,
ARHGAP21, DNAJC22, SKIC3, APLP1, USP34, CDR2L, PYGO1, ALS2, MAVS, BACE1, KDM5C, SEC16A, LZTS2, BAMBI, COL6A3, OR7E7P, MYEF2, PXDN, KIAA0930, KIF7, UGGT1, CTIF, AR, FOXK1, DNMBP,
COL4A2, CTD-2010I16.1, NID2, BAHCC1, KMT2D, PDE8A, ZFTA, CNTNAP1, CLCN5, TRIM24, EP300, SCN9A, SNX18P13, ATXN7L3, PLCG1, MFGE8, PDZD8, GPRASP2, ENAH, LL0XNC01-240C2.1, USP9X, TRIP12, TRPC1, KPNB1, UBP1

Transcription factor: ZNF618 (zinc finger protein 618)
